Organism: Homo sapiens
Source: Harmonizome dataset Roadmap Epigenomics Histone Modification Site Profiles
Set type: histone modification site profile
Association: gene-histone modification site profile associations by modification of histone near gene in cell or tissue
Measurement: histone DNA-binding by ChIP-seq

Genes (79):
- ADTRP (androgen dependent TFPI regulating protein)
- ANGPTL3 (angiopoietin like 3)
- ANP32A-IT1 (ANP32A intronic transcript 1)
- ARHGAP30 (Rho GTPase activating protein 30)
- ARHGAP39 (Rho GTPase activating protein 39)
- ASMT (acetylserotonin O-methyltransferase)
- CCDC125 (coiled-coil domain containing 125)
- CHODL (chondrolectin)
- CRIPAK
- CYCSP52 (CYCS pseudogene 52)
- DNAH5 (dynein axonemal heavy chain 5)
- DPRXP4 (divergent-paired related homeobox pseudogene 4)
- FOXO3B (forkhead box O3B)
- HMCES (5-hydroxymethylcytosine binding, ES cell specific)
- HNMT (histamine N-methyltransferase)
- HSP90AA6P (heat shock protein 90 alpha family class A member 6, pseudogene)
- ITPRIP (inositol 1,4,5-trisphosphate receptor interacting protein)
- KRT32 (keratin 32)
- MAP3K2 (mitogen-activated protein kinase kinase kinase 2)
- MIR103A1 (microRNA 103a-1)
- MIR103B1 (microRNA 103b-1)
- MIR186 (microRNA 186)
- MIR23A (microRNA 23a)
- MIR23AHG (miR-23a/27a/24-2 cluster host gene)
- MIR24-2 (microRNA 24-2)
- MIR27A (microRNA 27a)
- MIR3129 (microRNA 3129)
- MIR3145 (microRNA 3145)
- MIR4316 (microRNA 4316)
- MIR4319 (microRNA 4319)
- MIR4473 (microRNA 4473)
- MIR4513 (microRNA 4513)
- MIR452 (microRNA 452)
- MIR4701 (microRNA 4701)
- MIR4709 (microRNA 4709)
- MIR5047 (microRNA 5047)
- MIR548K (microRNA 548k)
- NACA4P (NACA family member 4, pseudogene)
- OR10AD1 (olfactory receptor family 10 subfamily AD member 1)
- OR10V1 (olfactory receptor family 10 subfamily V member 1)
- PLAC8L1 (PLAC8 like 1)
- POLR2C (RNA polymerase II subunit C)
- PPBP (pro-platelet basic protein)
- PWARSN (Prader Willi/Angelman region RNA, SNRPN neighbor)
- R3HDM2 (R3H domain containing 2)
- RPS15A (ribosomal protein S15a)
- S100G (S100 calcium binding protein G)
- SF3B4 (splicing factor 3b subunit 4)
- SIPA1L2 (signal induced proliferation associated 1 like 2)
- SLC22A14 (solute carrier family 22 member 14)
- SNORA33 (small nucleolar RNA, H/ACA box 33)
- SNORA53 (small nucleolar RNA, H/ACA box 53)
- SNORA58 (small nucleolar RNA, H/ACA box 58)
- SNORA62 (small nucleolar RNA, H/ACA box 62)
- SNORA64 (small nucleolar RNA, H/ACA box 64)
- SNORA67 (small nucleolar RNA, H/ACA box 67)
- SNORA70 (small nucleolar RNA, H/ACA box 70)
- SNORD105B (small nucleolar RNA, C/D box 105B)
- SNORD107 (small nucleolar RNA, C/D box 107)
- SNORD119 (small nucleolar RNA, C/D box 119)
- SNORD127 (small nucleolar RNA, C/D box 127)
- SNORD138 (small nucleolar RNA, C/D box 138)
- SNORD15B (small nucleolar RNA, C/D box 15B)
- SNORD22 (small nucleolar RNA, C/D box 22)
- SNORD30 (small nucleolar RNA, C/D box 30)
- SNORD31 (small nucleolar RNA, C/D box 31)
- SNORD33 (small nucleolar RNA, C/D box 33)
- SNORD34 (small nucleolar RNA, C/D box 34)
- SNORD35A (small nucleolar RNA, C/D box 35A)
- SNORD42A (small nucleolar RNA, C/D box 42A)
- SNORD4B (small nucleolar RNA, C/D box 4B)
- SNORD66 (small nucleolar RNA, C/D box 66)
- SNORD7 (small nucleolar RNA, C/D box 7)
- SNORD83A (small nucleolar RNA, C/D box 83A)
- SNORD88A (small nucleolar RNA, C/D box 88A)
- SNORD88B (small nucleolar RNA, C/D box 88B)
- SNORD97 (small nucleolar RNA, C/D box 97)
- SNORD99 (small nucleolar RNA, C/D box 99)
- ZNF117 (zinc finger protein 117)

Gene list: H3K36me3_Breast vHMEC
